Gene set: PMC4348661-srep08748-s1.pdf-52-ICK CILK1
Species: Homo sapiens
Database: Enrichr library Rummagene kinases
Study: PMC4348661
Set type: gene sets mined from supplementary tables of open-access papers
Resource: https://rummagene.com/

Genes (25):
- SMC6 (structural maintenance of chromosomes 6)
- INTS6 (integrator complex subunit 6)
- ATAD2B (ATPase family AAA domain containing 2B)
- DOCK9 (dedicator of cytokinesis 9)
- XKR6 (XK related 6)
- JADE3 (jade family PHD finger 3)
- BCLAF3 (BCLAF1 and THRAP3 family member 3)
- GCC2 (GRIP and coiled-coil domain containing 2)
- ZC3H13 (zinc finger CCCH-type containing 13)
- CUL4A (cullin 4A)
- TPP2 (tripeptidyl peptidase 2)
- RCBTB2 (RCC1 and BTB domain containing protein 2)
- MAP3K15 (mitogen-activated protein kinase kinase kinase 15)
- ZNF512 (zinc finger protein 512)
- NUDT15 (nudix hydrolase 15)
- TAF2 (TATA-box binding protein associated factor 2)
- FBXO25 (F-box protein 25)
- TRAM2 (translocation associated membrane protein 2)
- EPSTI1 (epithelial stromal interaction 1)
- METTL21C (methyltransferase 21C, AARS1 lysine)
- ASAP2 (ArfGAP with SH3 domain, ankyrin repeat and PH domain 2)
- CNKSR2 (connector enhancer of kinase suppressor of Ras 2)
- RAP2A (RAP2A, member of RAS oncogene family)
- TRIM13 (tripartite motif containing 13)
- RRM2 (ribonucleotide reductase regulatory subunit M2)
